GO term: L-leucine binding
Species: Danio rerio
Database: Gene Ontology annotations
Description: Binding to L-leucine, 2-amino-4-methylpentanoic acid.
Identifier: GO:0070728
Parent terms: is a amino acid binding; is a carboxylic acid binding; is a cation binding
Aspect: molecular function
Evidence codes: IBA biological aspect of ancestor

Genes annotated directly (2):
- sesn3 (sestrin 3): enables, IBA
- sesn4 (sestrin 4): enables, IBA
